Organism: Sus scrofa
Source: Gene Ontology annotations
Aspect: biological process
Evidence codes: IBA biological aspect of ancestor; IEA electronic annotation

Genes annotated directly (2):
- TNFRSF1B (TNF receptor superfamily member 1B): involved in, IBA; IEA
- ADAM8 (ADAM metallopeptidase domain 8): involved in, IBA; IEA

Genes annotated directly: involved in, IEA (8):
- IFNG (interferon gamma)
- NRDC (nardilysin convertase)
- PACSIN3 (protein kinase C and casein kinase substrate in neurons 3)
- ADRA2A (adrenoceptor alpha 2A)
- APOE (apolipoprotein E)
- TNF (tumor necrosis factor)
- SNX33 (sorting nexin 33)
- SNX9 (sorting nexin 9)

GO term: positive regulation of membrane protein ectodomain proteolysis
Any process that activates or increases the frequency, rate or extent of membrane protein ectodomain peptidolysis.
Identifier: GO:0051044
Synonyms: up regulation of membrane protein ectodomain proteolysis; up-regulation of membrane protein ectodomain proteolysis; upregulation of membrane protein ectodomain proteolysis
Parent terms: is a positive regulation of protein catabolic process; is a positive regulation of proteolysis; is a regulation of membrane protein ectodomain proteolysis
Regulates: positively regulates membrane protein ectodomain proteolysis
